# negative regulation of peptidyl-lysine acetylation

Organism: Homo sapiens
Source: miEAA, miRPathDB GO Biological process mature

microRNAs (5):
hsa-miR-210-3p hsa-miR-9-5p hsa-miR-543 hsa-miR-145-5p hsa-miR-1-3p
